# spastic paraplegia 85, autosomal recessive

Organism: Homo sapiens
Source: GenCC gene-disease validity submissions

Genes (1):
- RNF170 (ring finger protein 170): strong (autosomal recessive, Labcorp Genetics (formerly Invitae)) PMID:26433933 PMID:31636353; strong (autosomal recessive, PanelApp Australia); supportive (autosomal recessive, Orphanet) PMID:31636353

Identifier: MONDO:0030512
